development of primary sexual characteristics
Canis lupus familiaris, Gene Ontology annotations

The process whose specific outcome is the progression of the primary sexual characteristics over time, from their formation to the mature structures. The primary sexual characteristics are the testes in males and the ovaries in females and they develop in response to sex hormone secretion.

Identifier: GO:0045137
Parent terms: is a developmental process involved in reproduction; part of multicellular organism development; part of sex differentiation
Child terms with annotated genes: gonad development (67); development of primary female sexual characteristics (21); development of primary male sexual characteristics (53)
Aspect: biological process
Evidence codes: IEA electronic annotation

Genes annotated directly (1):
- CBX2 (chromobox 2): involved in, IEA

Further genes annotated to more specific terms (68):
- A0A8I3N5M8
- A0A8I3NGL4
- A0A8I3QCN3
- A0A8I3S364
- A0A8I3S664
- ACE (angiotensin I converting enzyme)
- ADAM18 (ADAM metallopeptidase domain 18)
- ADAM1A (ADAM metallopeptidase domain 1A)
- ADAM2 (ADAM metallopeptidase domain 2)
- ADAM20 (ADAM metallopeptidase domain 20)
- ADAM21 (ADAM metallopeptidase domain 21)
- ADAM29 (ADAM metallopeptidase domain 29)
- AMH (anti-Mullerian hormone)
- AR (androgen receptor)
- BIK (BCL2 interacting killer)
- CCDC182 (coiled-coil domain containing 182)
- CEBPB (CCAAT enhancer binding protein beta)
- COL9A3 (collagen type IX alpha 3 chain)
- CYP19A1 (cytochrome P450 family 19 subfamily A member 1)
- DNAAF11 (dynein axonemal assembly factor 11)
- EIF2B2 (eukaryotic translation initiation factor 2B subunit beta)
- EIF2B5 (eukaryotic translation initiation factor 2B subunit epsilon)
- FGF9 (fibroblast growth factor 9)
- FSHB (follicle stimulating hormone subunit beta)
- FSHR (follicle stimulating hormone receptor)
- GATA1 (GATA binding protein 1)
- GATA3 (GATA binding protein 3)
- GATA4 (GATA binding protein 4)
- GATA6 (GATA binding protein 6)
- GJA1 (gap junction protein alpha 1)
- ING2 (inhibitor of growth family member 2)
- INHBA (inhibin subunit beta A)
- KIT (KIT proto-oncogene, receptor tyrosine kinase)
- KITLG (KIT ligand)
- LHB (luteinizing hormone subunit beta)
- LHCGR (luteinizing hormone/choriogonadotropin receptor)
- LHFPL2 (LHFPL tetraspan subfamily member 2)
- LOC119869018 (disintegrin and metalloproteinase domain-containing protein 29-like)
- LOC119872887 (disintegrin and metalloproteinase domain-containing protein 20-like)
- LOC119876498 (disintegrin and metalloproteinase domain-containing protein 21-like)
- LOC119877581 (disintegrin and metalloproteinase domain-containing protein 1a-like)
- LOC475575 (A disintegrin and metallopeptidase domain 3-like)
- LOC482849
- LOC486076 (disintegrin and metalloproteinase domain-containing protein 20)
- LOC607729 (A disintegrin and metallopeptidase domain 3-like)
- LSM14B (LSM family member 14B)
- NKX3-1 (NK3 homeobox 1)
- NPPC (natriuretic peptide C)
- NPR2 (natriuretic peptide receptor 2)
- NUP107 (nucleoporin 107)
- QSOX2 (quiescin sulfhydryl oxidase 2)
- RAB13 (RAB13, member RAS oncogene family)
- RARA (retinoic acid receptor alpha)
- REN (renin)
- SALL1 (spalt like transcription factor 1)
- SIX4 (SIX homeobox 4)
- SLIT3 (slit guidance ligand 3)
- SOX9 (SRY-box transcription factor 9)
- SRD5A1 (steroid 5 alpha-reductase 1)
- SRD5A2 (steroid 5 alpha-reductase 2)
- TFAP2C (transcription factor AP-2 gamma)
- TGFB2 (transforming growth factor beta 2)
- UTF1 (undifferentiated embryonic cell transcription factor 1)
- WNT2B (Wnt family member 2B)
- WNT5A (Wnt family member 5A)
- WT1 (WT1 transcription factor)
- ZFP42 (ZFP42 zinc finger protein)
- ZNF830 (zinc finger protein 830)
